Organism: Homo sapiens
Source: Enrichr library lncHUB lncRNA Co-Expression
Set type: genes whose expression correlates most with the named gene across public RNA-seq samples
Resource: https://amp.pharm.mssm.edu/lnchub/

Genes (100):
- ING5 (inhibitor of growth family member 5)
- ARGLU1 (arginine and glutamate rich 1)
- ELAC1 (elaC ribonuclease Z 1)
- PJVK (pejvakin)
- MTERF2 (mitochondrial transcription termination factor 2)
- SAPCD1 (suppressor APC domain containing 1)
- SH3GLB2 (SH3 domain containing GRB2 like, endophilin B2)
- DXO (decapping exoribonuclease)
- CDK3 (cyclin dependent kinase 3)
- ZNF76 (zinc finger protein 76)
- TIGD1 (tigger transposable element derived 1)
- PFN4 (profilin family member 4)
- INO80E (INO80 complex subunit E)
- STK24 (serine/threonine kinase 24)
- METTL25B (methyltransferase like 25B)
- DYNLT2 (dynein light chain Tctex-type 2)
- NPIPA8 (nuclear pore complex interacting protein family member A8)
- FAM218A (family with sequence similarity 218 member A)
- CDK10 (cyclin dependent kinase 10)
- NDUFAF3 (NADH:ubiquinone oxidoreductase complex assembly factor 3)
- TSTD1 (thiosulfate sulfurtransferase like domain containing 1)
- WASHC1 (WASH complex subunit 1)
- KAT8 (lysine acetyltransferase 8)
- OXLD1 (oxidoreductase like domain containing 1)
- ABHD14A (abhydrolase domain containing 14A)
- PPP1R35 (protein phosphatase 1 regulatory subunit 35)
- LEKR1 (leucine, glutamate and lysine rich 1)
- MRPL57 (mitochondrial ribosomal protein L57)
- NEIL1 (nei like DNA glycosylase 1)
- ZBED11 (zinc finger BED-type containing 11)
- CCDC24 (coiled-coil domain containing 24)
- TMEM42 (transmembrane protein 42)
- RGL3 (ral guanine nucleotide dissociation stimulator like 3)
- FBXW4 (F-box and WD repeat domain containing 4)
- PEX39 (peroxisomal biogenesis factor 39)
- ZNF692 (zinc finger protein 692)
- CLBA1 (clathrin binding box of aftiphilin containing 1)
- TMEM234 (transmembrane protein 234)
- SDR39U1 (short chain dehydrogenase/reductase family 39U member 1)
- PHKG2 (phosphorylase kinase catalytic subunit gamma 2)
- PAGR1 (PAXIP1 associated glutamate rich protein 1)
- B9D1 (B9 domain containing 1)
- ANKS3 (ankyrin repeat and sterile alpha motif domain containing 3)
- CHKB-CPT1B (CHKB-CPT1B readthrough (NMD candidate))
- ARIH2OS (ARIH2 opposite strand lncRNA)
- BRICD5 (BRICHOS domain containing 5)
- SH2B1 (SH2B adaptor protein 1)
- SCAND1 (SCAN domain containing 1)
- BANF1 (barrier to autointegration nuclear assembly factor 1)
- EXD3 (exonuclease 3'-5' domain containing 3)
- DPM3 (dolichyl-phosphate mannosyltransferase subunit 3, regulatory)
- TLE5 (TLE family member 5, transcriptional modulator)
- RECQL5 (RecQ like helicase 5)
- PNKP (polynucleotide kinase 3'-phosphatase)
- UPF3A (UPF3A regulator of nonsense mediated mRNA decay)
- ZNF599 (zinc finger protein 599)
- CDK5RAP3 (CDK5 regulatory subunit associated protein 3)
- EME2 (essential meiotic structure-specific endonuclease subunit 2)
- EDF1 (endothelial differentiation related factor 1)
- PTOV1 (PTOV1 extended AT-hook containing adaptor protein)
- ENKD1 (enkurin domain containing 1)
- TMEM223 (transmembrane protein 223)
- HEXD (hexosaminidase D)
- CNBD2 (cyclic nucleotide binding domain containing 2)
- MRPS26 (mitochondrial ribosomal protein S26)
- NOXA1 (NADPH oxidase activator 1)
- SCRN2 (secernin 2)
- KLHDC9 (kelch domain containing 9)
- C19orf73 (chromosome 19 open reading frame 73)
- TRPT1 (tRNA phosphotransferase 1)
- FKBP2 (FKBP prolyl isomerase 2)
- IP6K2 (inositol hexakisphosphate kinase 2)
- IFT43 (intraflagellar transport 43)
- SLC2A4RG (SLC2A4 regulator)
- WBP1 (WW domain binding protein 1)
- TADA3 (transcriptional adaptor 3)
- ZNF580 (zinc finger protein 580)
- DALRD3 (DALR anticodon binding domain containing 3)
- CCDC12 (coiled-coil domain containing 12)
- FBF1 (Fas binding factor 1)
- THTPA (thiamine triphosphatase)
- MAGEF1 (MAGE family member F1)
- ATP5IF1 (ATP synthase inhibitory factor subunit 1)
- C11orf71 (chromosome 11 open reading frame 71)
- RFNG (RFNG O-fucosylpeptide 3-beta-N-acetylglucosaminyltransferase)
- TCEA2 (transcription elongation factor A2)
- BCL2L2-PABPN1 (BCL2L2-PABPN1 readthrough)
- ABHD16B (abhydrolase domain containing 16B)
- PABPN1 (poly(A) binding protein nuclear 1)
- CFAP70 (cilia and flagella associated protein 70)
- PCED1A (PC-esterase domain containing 1A)
- RING1 (ring finger protein 1)
- INO80B-WBP1 (INO80B-WBP1 readthrough (NMD candidate))
- SPSB3 (splA/ryanodine receptor domain and SOCS box containing 3)
- TTC32 (tetratricopeptide repeat domain 32)
- ALKBH6 (alkB homolog 6, nucleotide demethylase)
- TMEM80 (transmembrane protein 80)
- COQ4 (coenzyme Q4)
- FMC1 (formation of mitochondrial complex V assembly factor 1)
- E4F1 (E4F transcription factor 1)

Gene set: STK24-AS1
